Organism: Mus musculus
Source: MSigDB 2026.2.Mm, Mammalian Phenotype Ontology

Members (11):
Trip6, Jhy, Bbs7, Cfap70, Cfap54, Pfdn5, Gmnc, Ulk4, Arl6, Cwh43, Foxj1

Set: MP_DECREASED_BRAIN_EPENDYMA_MOTILE_CILIUM_NUMBER
reduced number of the tiny, motile hair-like projections from the epithelial cells that line the ventricles in the brain, which beat in concert to move cerebrospinal fluid
Exact source: MP:0030966
